Organism: Mus musculus
Source: MSigDB 2026.2.Mm, Mammalian Phenotype Ontology

Members (87):
- Chuk (conserved helix-loop-helix ubiquitous kinase)
- Sgpl1 (sphingosine phosphate lyase 1)
- Dppa4 (developmental pluripotency associated 4)
- Hoxb9 (homeobox B9)
- Col4a2 (collagen, type IV, alpha 2)
- Intu (inturned planar cell polarity protein)
- Nabp2 (nucleic acid binding protein 2)
- Hoxa10 (homeobox A10)
- Foxc1 (forkhead box C1)
- Vangl2 (VANGL planar cell polarity 2)
- Tapt1 (transmembrane anterior posterior transformation 1)
- Lmo4 (LIM domain only 4)
- Evc (EvC ciliary complex subunit 1)
- Ssbp3 (single-stranded DNA binding protein 3)
- Mdfi (MyoD family inhibitor)
- Gnai3 (G protein subunit alpha i3)
- Brd2 (bromodomain containing 2)
- Rgn (regucalcin)
- Chtop (chromatin target of PRMT1)
- Psen1 (presenilin 1)
- Six1 (sine oculis-related homeobox 1)
- Traf4 (TNF receptor associated factor 4)
- Fgfr1 (fibroblast growth factor receptor 1)
- En1 (engrailed 1)
- Gsc (goosecoid homeobox)
- Psip1 (PC4 and SFRS1 interacting protein 1)
- Hoxb8 (homeobox B8)
- Bmpr2 (bone morphogenetic protein receptor type 2)
- Csrnp1 (cysteine-serine-rich nuclear protein 1)
- Phc2 (polyhomeotic 2)
- Zfand5 (zinc finger, AN1-type domain 5)
- Ift140 (intraflagellar transport 140)
- Gdf11 (growth differentiation factor 11)
- Pdgfra (platelet derived growth factor receptor, alpha polypeptide)
- Uncx (UNC homeobox)
- Myf6 (myogenic factor 6)
- Hoxc9 (homeobox C9)
- Eya1 (EYA transcriptional coactivator and phosphatase 1)
- Rpl38 (ribosomal protein L38)
- Slc29a1 (solute carrier family 29 (nucleoside transporters), member 1)
- Hoxa5 (homeobox A5)
- Bmp7 (bone morphogenetic protein 7)
- Tnf (tumor necrosis factor)
- Gpc3 (glypican 3)
- Myf5 (myogenic factor 5)
- Deaf1 (DEAF1, transcription factor)
- Hoxa4 (homeobox A4)
- Smarcad1 (SNF2 related chromatin remodeling ATPase with DExD box 1)
- Gulo (gulonolactone (L-) oxidase)
- Scmh1 (Scm polycomb group homolog 1)
- Efnb1 (ephrin B1)
- Hoxd3 (homeobox D3)
- Sik3 (SIK family kinase 3)
- Mllt3 (myeloid/lymphoid or mixed-lineage leukemia; translocated to, 3)
- Tshz1 (teashirt zinc finger family member 1)
- 4933434E20Rik
- Fst (follistatin)
- Schip1 (schwannomin interacting protein 1)
- Pax1 (paired box 1)
- Acvr1 (activin A receptor, type 1)
- Zfp950 (zinc finger protein 950)
- Hoxd8 (homeobox D8)
- Cav1 (caveolin 1, caveolae protein)
- Phex (phosphate regulating endopeptidase homolog, X-linked)
- Sema3a (sema domain, immunoglobulin domain (Ig), short basic domain, secreted, (semaphorin) 3A)
- Sox11 (SRY (sex determining region Y)-box 11)
- Rps7 (ribosomal protein S7)
- Hoxc8 (homeobox C8)
- Tcf15 (transcription factor 15)
- Map3k4 (mitogen-activated protein kinase kinase kinase 4)
- Lfng (LFNG O-fucosylpeptide 3-beta-N-acetylglucosaminyltransferase)
- Mbtd1 (mbt domain containing 1)
- Ash1l (ASH1 like histone lysine methyltransferase)
- Pds5a (PDS5 cohesin associated factor A)
- Arid5b (AT-rich interaction domain 5B)
- Pcgf6 (polycomb group ring finger 6)
- Dlk1 (delta like non-canonical Notch ligand 1)
- Cpap (centrosome assembly and centriole elongation protein)
- Cir1
- Tiparp (TCDD-inducible poly(ADP-ribose) polymerase)
- Hoxa6 (homeobox A6)
- Impa1 (inositol (myo)-1(or 4)-monophosphatase 1)
- Hoxc4 (homeobox C4)
- Ptch1 (patched 1)
- Pcgf2 (polycomb group ring finger 2)
- Fstl1 (follistatin-like 1)
- Dmp1 (dentin matrix protein 1)

Set: MP_ABNORMAL_RIB_JOINT_MORPHOLOGY
any anomaly in the normal joining of the ribs to the vertebral column or to the sternum
Exact source: MP:0004625
